# regulation of viral process

Organism: Rattus norvegicus
Source: Gene Ontology annotations
Aspect: biological process
Evidence codes: IDA direct assay

Any process that modulates the rate or extent of the viral life cycle, the set of processes by which a virus reproduces and spreads among hosts.

Genes annotated directly (1):
- Cxcr4 (C-X-C motif chemokine receptor 4): involved in, IDA PMID:9060691

Further genes annotated to more specific terms (128):
Tyro3 Apcs Trim62 Oas3 Larp7 Trim15 Pkn2 Smpd1 Hacd3 Map3k1 Atg5 Isg15 Isg20 Mx1 Notch1 Shfl Atg12 Hmga2 Ddx5 Tnf Ifit1 Hs3st5 Ubp1 Mavs Acp2
Ccl5 Ark2n Ifnb1 Znfx1 Stau1 Bst2 Mbl2 Vapb Pabpc1 Stat4 Tbc1d20 Oas1d Samhd1 Mdfic Tsg101 Top2a Mx2 Fam111a Cnot7 Plscr1 Oasl2 Srpk1 Rab7a Rnasel Ppial4d
Ppih Stat1 Eif2ak2 Pfn1 Rsf1 Oas1h Anxa2 Vps37b Pde12 Ilf3 Nectin2 Ddx3x Stom Csnk2b Oas1i Hexim1 Srpk2 Ch25h Crebbp Adar Adarb1 Top2b Zc3hav1 Rsad2 Kpna2
Slpi Lgals5 Oas2 Prox1 Tmprss4 Cd209d Ppia Ifih1 Oas1a Vps4a Tmem39a Lamp3 Ifitm2 Oasl N4bp1 Trim28 Tmem250 Dicer1 Rad23a Fmr1 Trim6 Kpna2l1 Dhx9 Clec4g Fkbp6
Apobec3 Ppid Dynlt1 Ddb1 Zfp36 Inpp5k Lgals1 Ppie Ifitm3 Mir93 Aicda Nr5a2 Tarbp2 Axl Oas1b Sp100 Mir24-1 Larp1 P4hb Bcl2 Bsg Mir24-2 Hmox1 Setdb1 Gbp7
Kpna6 Banf1 Ifitm1

Identifier: GO:0050792
Parent terms: is a regulation of biological process
Regulates: regulates viral process
Child terms with annotated genes: regulation by virus of viral protein levels in host cell (8); regulation of viral transcription (12); positive regulation of viral process (57); negative regulation of viral process (65); regulation of viral budding via host ESCRT complex (3); regulation of viral life cycle (105); regulation of viral translation (3)
